Organism: Homo sapiens
Source: Enrichr library GlyGen Glycosylated Proteins 2022
Set type: proteins carrying a glycan
Resource: https://www.glygen.org/

Genes (114):
- ACE2 (angiotensin converting enzyme 2)
- ADAMTS13 (ADAM metallopeptidase with thrombospondin type 1 motif 13)
- ADAMTSL2 (ADAMTS like 2)
- ADGRF5 (adhesion G protein-coupled receptor F5)
- ADGRG6 (adhesion G protein-coupled receptor G6)
- ALCAM (activated leukocyte cell adhesion molecule)
- ANGPTL4 (angiopoietin like 4)
- ANPEP (alanyl aminopeptidase, membrane)
- APMAP (adipocyte plasma membrane associated protein)
- APOB (apolipoprotein B)
- ART4 (ADP-ribosyltransferase 4 (inactive) (Dombrock blood group))
- BCHE (butyrylcholinesterase)
- BTD (biotinidase)
- BTN1A1 (butyrophilin subfamily 1 member A1)
- CAT (catalase)
- CD109 (CD109 molecule)
- CD276 (CD276 molecule)
- CD44 (CD44 molecule (IN blood group))
- CD48 (CD48 molecule)
- CDH13 (cadherin 13)
- CDH2 (cadherin 2)
- CDH5 (cadherin 5)
- CFH (complement factor H)
- CHL1 (cell adhesion molecule L1 like)
- CLU (clusterin)
- CNDP1 (carnosine dipeptidase 1)
- CNTN4 (contactin 4)
- COL6A3 (collagen type VI alpha 3 chain)
- CP (ceruloplasmin)
- CSF1R (colony stimulating factor 1 receptor)
- CSN1S1 (casein alpha s1)
- CTSC (cathepsin C)
- CTSD (cathepsin D)
- CTSL (cathepsin L)
- DPP4 (dipeptidyl peptidase 4)
- ENPEP (glutamyl aminopeptidase)
- F11 (coagulation factor XI)
- F2 (coagulation factor II, thrombin)
- F5 (coagulation factor V)
- F8 (coagulation factor VIII)
- FAM20C (FAM20C golgi associated secretory pathway kinase)
- FAP (fibroblast activation protein alpha)
- FCGBP (Fc gamma binding protein)
- FGFR1 (fibroblast growth factor receptor 1)
- FGL2 (fibrinogen like 2)
- FN1 (fibronectin 1)
- GGT1 (gamma-glutamyltransferase 1)
- GOLM1 (golgi membrane protein 1)
- GPLD1 (glycosylphosphatidylinositol specific phospholipase D1)
- HOXB3 (homeobox B3)
- HYOU1 (hypoxia up-regulated 1)
- ICAM2 (intercellular adhesion molecule 2)
- IGDCC4 (immunoglobulin superfamily DCC subclass member 4)
- IL33R (interleukin 33 receptor)
- IL6ST (interleukin 6 cytokine family signal transducer)
- ITIH2 (inter-alpha-trypsin inhibitor heavy chain 2)
- JCHAIN (joining chain of multimeric IgA and IgM)
- KLKB1 (kallikrein B1)
- KRT9 (keratin 9)
- LAMA2 (laminin subunit alpha 2)
- LAMA4 (laminin subunit alpha 4)
- LAMC1 (laminin subunit gamma 1)
- LAMP1 (lysosome associated membrane protein 1)
- LAMP2 (lysosome associated membrane protein 2)
- LARP6 (La ribonucleoprotein 6, translational regulator)
- LDLR (low density lipoprotein receptor)
- LEPR (leptin receptor)
- LGALS3BP (galectin 3 binding protein)
- LOX (lysyl oxidase)
- LPA (lipoprotein(a))
- LRP1 (LDL receptor related protein 1)
- LUM (lumican)
- LYVE1 (lymphatic vessel endothelial hyaluronan receptor 1)
- MARCO (macrophage receptor with collagenous structure)
- MEGF8 (multiple EGF like domains 8)
- MGAM (maltase-glucoamylase)
- MMRN1 (multimerin 1)
- MPO (myeloperoxidase)
- MSLN (mesothelin)
- NAGLU (N-acetyl-alpha-glucosaminidase)
- NAV2 (neuron navigator 2)
- NEO1 (neogenin 1)
- OLFML3 (olfactomedin like 3)
- OSMR (oncostatin M receptor)
- PECAM1 (platelet and endothelial cell adhesion molecule 1)
- PIGR (polymeric immunoglobulin receptor)
- PIP (prolactin induced protein)
- PLD4 (phospholipase D family member 4)
- PLTP (phospholipid transfer protein)
- PLXNB2 (plexin B2)
- PSAP (prosaposin)
- PTGDS (prostaglandin D2 synthase)
- PTK7 (protein tyrosine kinase 7 (inactive))
- PTPRC (protein tyrosine phosphatase receptor type C)
- PTPRF (protein tyrosine phosphatase receptor type F)
- PTPRG (protein tyrosine phosphatase receptor type G)
- RELN (reelin)
- SCG3 (secretogranin III)
- SEMA4D (semaphorin 4D)
- SEMA7A (semaphorin 7A (JohnMiltonHagen blood group))
- SERPINA1 (serpin family A member 1)
- SERPINA7 (serpin family A member 7)
- SERPINC1 (serpin family C member 1)
- SERPIND1 (serpin family D member 1)
- SVEP1 (sushi, von Willebrand factor type A, EGF and pentraxin domain containing 1)
- TEK (TEK receptor tyrosine kinase)
- TGFBR2 (transforming growth factor beta receptor 2)
- THBS1 (thrombospondin 1)
- TNC (tenascin C)
- TREML2 (triggering receptor expressed on myeloid cells like 2)
- TYRO3 (TYRO3 protein tyrosine kinase)
- UMOD (uromodulin)
- VCAM1 (vascular cell adhesion molecule 1)
- VCAN (versican)

Set: G37881RL
